carnitine O-octanoyltransferase activity
Canis lupus familiaris, Gene Ontology annotations

Catalysis of the reaction: (R)-carnitine + octanoyl-CoA = CoA + O-octanoyl-(R)-carnitine.

Identifier: GO:0008458
Parent terms: is a carnitine O-acyltransferase activity
Aspect: molecular function
Evidence codes: IBA biological aspect of ancestor; IEA electronic annotation

Genes annotated directly (2):
- CRAT (carnitine O-acetyltransferase): enables, IEA
- CROT (carnitine O-octanoyltransferase): enables, IEA; IBA
